# SAGA complex

Organism: Caenorhabditis elegans
Source: Gene Ontology annotations
Aspect: cellular component
Evidence codes: IBA biological aspect of ancestor; IEA electronic annotation

A SAGA-type histone acetyltransferase complex that deubiquitinates H2A and/or H2B. This complex is organized into several functional submodules: a structural core including the activator binding module and consisting of ADA1 or a homolog, members of the SPT and TAF protein families as well as promotor recruitment factor TRRAP/TRA1, a histone acetyltransferase (HAT) module consisting of GCN5/KAT2A or PCAF/KAT2B, ADA2, ADA3/NGG1, and SGF29 or homologues thereof, a histone deubiquitinase (DUB) module consisting of ATXN7/SGF73, ATXN7L3/SGF11, ENY2/SUS1 and USP22/UBP8 or homologues thereof, and in some taxa a splicing module consisting of SF3B3 and SF3B5 or homologues thereof (not in fungi). In budding yeast also contains Spt8 which distinguishes it from SAGA-like (SLIK) complex (GO:0046695).

Genes annotated directly (2):
- T22B7.4 (SGF29 C-terminal domain-containing protein): part of, IEA; IBA
- Y17G9B.8 (SGF29 C-terminal domain-containing protein): part of, IEA; IBA

Genes annotated directly: part of, IBA (4):
- trr-1 (Transcription-associated protein 1)
- taf-5 (Transcription initiation factor TFIID subunit 5)
- taf-9 (Transcription initiation factor TFIID subunit 9)
- taf-10 (Transcription initiation factor TFIID subunit 10)

Genes annotated directly: part of, IEA (4):
- taf-12 (Transcription initiation factor TFIID subunit 12)
- T01C3.2 (Transcription and mRNA export factor ENY2)
- taf-6.1 (TAF (TBP-associated transcription factor) family;TAF6 C-terminal HEAT repeat domain-containing protein;Transcription initiation factor TFIID subunit 6)
- taf-6.2 (TAF6 C-terminal HEAT repeat domain-containing protein)

Identifier: GO:0000124
Synonyms: Spt-Ada-Gcn5-acetyltransferase complex
Parent terms: is a SAGA-type complex; is a peptidase complex
